Disease: Selective Tooth Agenesis 9
Species: Rattus norvegicus
Database: Rat Genome Database disease ontology annotations
Identifier: DOID:9008387
Synonyms: STHAG9
Parent terms: is a tooth agenesis
Evidence codes: ISO sequence orthology

Genes annotated directly (1):
- Grem2 (gremlin 2, DAN family BMP antagonist): ISO from OMIM; ISO from ClinVar PMID:25741868
